# PD005214

Organism: Homo sapiens
Source: Probes & Drugs

Targets (13):
- ABL1 (ABL proto-oncogene 1, non-receptor tyrosine kinase): biochemical pActivity 6.47
- EGFR (epidermal growth factor receptor): biochemical pActivity 5.64
- EPHB4 (EPH receptor B4): biochemical pActivity 5.85
- HCK (HCK proto-oncogene, Src family tyrosine kinase): biochemical pActivity 6.89
- KDR (kinase insert domain receptor): biochemical pActivity 5.16
- MTOR (mechanistic target of rapamycin kinase): biochemical pActivity 5.77
- PI4KB (phosphatidylinositol 4-kinase beta): biochemical pActivity 7.0
- PIK3CA (phosphatidylinositol-4,5-bisphosphate 3-kinase catalytic subunit alpha): biochemical pActivity 7.77
- PIK3CB (phosphatidylinositol-4,5-bisphosphate 3-kinase catalytic subunit beta): biochemical pActivity 6.89
- PIK3CD (phosphatidylinositol-4,5-bisphosphate 3-kinase catalytic subunit delta): biochemical pActivity 8.4
- PIK3CG (phosphatidylinositol-4,5-bisphosphate 3-kinase catalytic subunit gamma): biochemical pActivity 7.14
- PRKDC (protein kinase, DNA-activated, catalytic subunit): biochemical pActivity 7.33
- SRC (SRC proto-oncogene, non-receptor tyrosine kinase): biochemical pActivity 6.77
